Distal arthrogryposis-progressive scoliosis-thumb deformity-impaired proprioception syndrome
Homo sapiens, Orphanet rare diseases and associated genes

Identifier: ORPHA:707937
Parent terms: is a Distal arthrogryposis; is a Rare hereditary disease with peripheral neuropathy

Associated genes (1):
- PIEZO2 (piezo type mechanosensitive ion channel component 2): disease-causing germline mutation(s), PMID:27843126 PMID:33995476 PMID:30800044
